Organism: Homo sapiens
Source: Harmonizome dataset GeneRIF Biological Term Annotations
Set type: biological term
Association: gene-biological term associations from literature-supported statements describing functions of genes
Measurement: association by literature curation

Genes (10):
FGF2, IDO1, MMP9, S100A9, SDC1, SLC6A4, TNF, TNFRSF18, TNFSF15, VEGFA

Set: diverticulitis
